# P-type transmembrane transporter activity

Organism: Canis lupus familiaris
Source: Gene Ontology annotations
Aspect: molecular function
Evidence codes: IEA electronic annotation

Primary active transporter that auto-phosphorylates (hence P) at a key conserved aspartate residue, generating a conformational change that allows transport of the substrate. Hydrolysis of the phosphorylated Asp residue, catalyzed by the actuator (A) domain, results in another state with occluded substrates. Upon dissociation of Mg2+ and Pi, the enzyme reverts to the initial state, in which the counter-transported substrate is released into the cytosol.

Genes annotated directly: enables, IEA (5):
- ATP13A1 (ATPase 13A1)
- ATP13A2 (ATPase cation transporting 13A2)
- ATP13A3 (ATPase 13A3)
- ATP13A4 (ATPase 13A4)
- ATP13A5 (ATPase 13A5)

Further genes annotated to more specific terms (17):
ATP7B, ATP2A1, ATP2B1, ATP7A, ATP2A3, ATP12A, ATP2C2, ATP2B4, ATP1A1, ATP2B3, ATP2C1, ATP4A, ATP2B2, ATP1A3, ATP1A2, ATP2A2, ATP1B1

Identifier: GO:0140358
Synonyms: E1-E2 ATPase; P-type ATPase
Parent terms: is a ATPase-coupled transmembrane transporter activity
Child terms with annotated genes: P-type ion transporter activity (22)
